GOBP_RETROGRADE_AXONAL_TRANSPORT
Mus musculus, MSigDB 2026.2.Mm, GO biological process

retrograde axonal transport

Exact source: GO:0008090

Members (26):
Hap1, Rufy3, Kif1b, Agbl4, Kif5a, Pafah1b1, Dync1h1, Rufy4, Dlg2, Sod1, Bsn, Tmem108, Dst, Kif1c, Ndel1, Actr10, Agtpbp1, Mgarp, Nefl, Snapin, Caly, Mecp2, Kif5b, Map1a, Cttn,
Kif1a
